SNRPD1 (small nuclear ribonucleoprotein D1 polypeptide)
Homo sapiens, RegNetwork

Targets (12):
DDX20, GEMIN2, GEMIN4, GEMIN5, LSM8, PRMT5, SMN1, SMN2, SNRPB, SNRPD2, SREK1, WDR77
